Organism: Homo sapiens
Source: Harmonizome dataset GeneRIF Biological Term Annotations
Set type: biological term
Association: gene-biological term associations from literature-supported statements describing functions of genes
Measurement: association by literature curation

Genes (30):
CYP1A1 DMAP1 PVALB GSTM1 PPL BDNF ALDH2 ATM GSTT1 TRPV2 MATR3 ABO CD34 PTGS2 ADH1C CD44 CXCL8 BCL2 CXCL9 CALCA GSTP1 SNCA TRPV1 MYOT PIK3CA
P2RX3 ALOX5 ADH1B FUT2 TP53

Set: pharyngeal
